Gene set: Neurogenic Inflammation
Species: Homo sapiens
Database: Enrichr library DisGeNET
Set type: genes associated with a disease
Resource: https://www.disgenet.org

Genes (14):
- AMN (amnion associated transmembrane protein)
- APP (amyloid beta precursor protein)
- CALCA (calcitonin related polypeptide alpha)
- CIRBP (cold inducible RNA binding protein)
- MCAM (melanoma cell adhesion molecule)
- NGF (nerve growth factor)
- PNOC (prepronociceptin)
- POMC (proopiomelanocortin)
- PTGS2 (prostaglandin-endoperoxide synthase 2)
- TAC1 (tachykinin precursor 1)
- TACR1 (tachykinin receptor 1)
- TNF (tumor necrosis factor)
- TRPV1 (transient receptor potential cation channel subfamily V member 1)
- TRPV4 (transient receptor potential cation channel subfamily V member 4)
